Leukemia, Myeloid, Chronic, Atypical, BCR-ABL Negative
Homo sapiens, DisGeNET, all sources

UMLS: C1292772
Class: Neoplastic Process

Score 0.3 or more (3):
CSF3R SETBP1 ETNK1

Score below 0.1, mostly text-mined (29):
- BCR (BCR activator of RhoGEF and GTPase)
- ABL1 (ABL proto-oncogene 1, non-receptor tyrosine kinase)
- JAK2 (Janus kinase 2)
- PDGFRA (platelet derived growth factor receptor alpha)
- RUNX1 (RUNX family transcription factor 1)
- PDGFRB (platelet derived growth factor receptor beta)
- CALR (calreticulin)
- CEBPA (CCAAT enhancer binding protein alpha)
- FANCB (FA complementation group B)
- FLT3 (fms related receptor tyrosine kinase 3)
- G6PD (glucose-6-phosphate dehydrogenase)
- CBLIF (cobalamin binding intrinsic factor)
- HBA1 (hemoglobin subunit alpha 1)
- HBA2 (hemoglobin subunit alpha 2)
- HBD (hemoglobin subunit delta)
- HBG2 (hemoglobin subunit gamma 2)
- PCM1 (pericentriolar material 1)
- RYK (receptor like tyrosine kinase)
- SPTAN1 (spectrin alpha, non-erythrocytic 1)
- SPTBN1 (spectrin beta, non-erythrocytic 1)
- TRBV20OR9-2 (T cell receptor beta variable 20/OR9-2 (non-functional))
- TP53BP1 (tumor protein p53 binding protein 1)
- U2AF1 (U2 small nuclear RNA auxiliary factor 1)
- CCDC6 (coiled-coil domain containing 6)
- CHORDC1 (cysteine and histidine rich domain containing 1)
- TET2 (tet methylcytosine dioxygenase 2)
- ASXL1 (ASXL transcriptional regulator 1)
- MIR424 (microRNA 424)
- LINC01152 (long independently transcribed non-coding RNA 1152)
